Gene set: Leiomyoma
Species: Homo sapiens
Database: Harmonizome dataset DisGeNET Gene-Disease Associations
Description: A cell type benign neoplasm that is a benign tumor of smooth muscle cells. (Human Disease Ontology, DOID_127)
Link: https://www.disgenet.org/browser/0/1/0/C0086533
Set type: disease
Association: gene-disease associations curated from genetic association studies
Measurement: genetic association by data aggregation from genome-wide association and other genetic association studies

Genes (7):
ALK, BCL2, COL4A5, COL4A6, KIT, MEN1, PDGFRA
